Organism: Homo sapiens
Source: Harmonizome dataset GO Molecular Function Annotations
Set type: molecular function
Association: gene-molecular function associations from curated gene annotations
Measurement: association by literature curation

Genes (17):
ADRA2A ADRA2C ADRB1 ADRB3 APLP1 ARRB2 ARRDC3 C1QBP DLG4 GNAS GRK2 MAGI2 NEDD4 NHERF1 PDE4D RAPGEF2 UCHL1

Gene list: adrenergic receptor binding
Interacting selectively and non-covalently with an adrenergic receptor. (Gene Ontology, GO_0031690)
Link: http://amigo.geneontology.org/amigo/term/GO:0031690
